transcription coactivator binding
Homo sapiens, Gene Ontology annotations

Binding to a transcription coactivator, a protein involved in positive regulation of transcription via protein-protein interactions with transcription factors and other proteins that positively regulate transcription. Transcription coactivators do not bind DNA directly, but rather mediate protein-protein interactions between activating transcription factors and the basal transcription machinery.

Identifier: GO:0001223
Parent terms: is a transcription coregulator binding
Aspect: molecular function
Evidence codes: EXP inferred from experiment; IBA biological aspect of ancestor; IDA direct assay; IEA electronic annotation; IPI physical interaction; ISS sequence or structural similarity; NAS non-traceable author statement

Genes annotated directly (41):
- ESR1 (estrogen receptor 1): enables, IPI with WBP2 PMID:21642474
- HIF1A (hypoxia inducible factor 1 subunit alpha): enables, IPI with EP300 PMID:15261140; IPI with EP300 PMID:19071119; IEA
- SMAD3 (SMAD family member 3): enables, IPI with ZMIZ1 PMID:16777850
- CDK9 (cyclin dependent kinase 9): enables, IPI with RB1 PMID:12037672
- TP53 (tumor protein p53): enables, IPI with SMARCA4 PMID:11950834; IPI with SMARCB1 PMID:11950834
- EPAS1 (endothelial PAS domain protein 1): enables, IPI with EP300 PMID:15261140; IEA
- TRERF1 (transcriptional regulating factor 1): enables, IPI with EP300 PMID:11349124; IPI with CREBBP PMID:11349124
- NFKB1 (nuclear factor kappa B subunit 1): enables, IPI with EP300 (part of canonical NF-kappaB signal transduction; occurs in nucleus) PMID:23811396
- TEAD2 (TEA domain transcription factor 2): enables, IPI with YAP1 PMID:20368466
- CIT (citron rho-interacting serine/threonine kinase): enables, IPI with YAP1 PMID:30865227
- AHR (aryl hydrocarbon receptor): enables, IPI with NCOA2 PMID:15641800; IPI with NCOA1 PMID:15641800
- CCNT2 (cyclin T2): enables, IPI with RB1 PMID:12037672
- RPL23 (ribosomal protein L23): enables, IPI with NPM1 PMID:19160485
- ZBTB49 (zinc finger and BTB domain containing 49): enables, IPI with EP300 PMID:25245946; IPI with KAT5 PMID:25245946
- PGR (progesterone receptor): enables, IPI with TRERF1 PMID:17015480
- EP300 (EP300 lysine acetyltransferase): enables, IPI with TRERF1 PMID:11349124; IEA
- THRB (thyroid hormone receptor beta): enables, IPI with BRD8 PMID:9368056
- RORA (RAR related orphan receptor A): enables, IPI with NCOA2 PMID:10478845; IPI with MED1 PMID:10478845; IPI with EP300 PMID:9862959; IEA
- NHLH2 (nescient helix-loop-helix 2): enables, IPI with LMO2 PMID:16314316
- RARA (retinoic acid receptor alpha): enables, IPI with MED25 PMID:17641689; IEA
- MED1 (mediator complex subunit 1): enables, IPI with MED25 PMID:17641689
- CTNNBIP1 (catenin beta interacting protein 1): enables, IPI with CTNNB1 (part of transcription regulator inhibitor activity; part of negative regulation of canonical Wnt signaling pathway) PMID:11751639
- TERT (telomerase reverse transcriptase): enables, IPI with SMARCA4 PMID:19571879; IEA
- MED25 (mediator complex subunit 25): enables, IPI with UniProtKB:B2RWS6 PMID:17641689; IPI with MED1 PMID:17641689
- FLYWCH1 (FLYWCH-type zinc finger 1): enables, IPI with CTNNB1 PMID:30097457
- GATA6 (GATA binding protein 6): enables, IPI with MED1 PMID:19497978; IEA
- PPARD (peroxisome proliferator activated receptor delta): enables, IPI with UniProtKB:Q61026 PMID:15001550
- ZBTB17 (zinc finger and BTB domain containing 17): enables, IPI with NPM1 PMID:19160485
- RELA (RELA proto-oncogene, NF-kB subunit): enables, IPI with EP300 (part of canonical NF-kappaB signal transduction; occurs in nucleus) PMID:23811396
- STAT6 (signal transducer and activator of transcription 6): enables, EXP (has input NCOA1) PMID:29203888
- STAT1 (signal transducer and activator of transcription 1): enables, IPI with DOT1L PMID:22002246
- SMAD4 (SMAD family member 4): enables, IPI with ZMIZ1 PMID:16777850
- HAND2 (heart and neural crest derivatives expressed 2): enables, ISS; IEA
- ZBTB8A (zinc finger and BTB domain containing 8A): enables, IPI with EP300 PMID:23329847
- RUNX1 (RUNX family transcription factor 1): enables, IPI with KAT6A PMID:11742995; IPI with KAT8 PMID:11742995
- BEX1 (brain expressed X-linked 1): enables, IPI with LMO2 PMID:16314316
- AR (androgen receptor): enables, IDA PMID:10428808; IPI with TMF1 PMID:10428808
- MED6 (mediator complex subunit 6): enables, IPI with MED25 PMID:17641689
- ATF7 (activating transcription factor 7): enables, IDA (has input TAF12) PMID:17264123
- CREBBP (CREB binding lysine acetyltransferase): enables, IPI with TRERF1 PMID:11349124; IEA
- VGLL4 (vestigial like family member 4): enables, IBA

Genes annotated directly: enables, IEA (13):
CREB1, GATA1, GATA2, GATA3, GATA4, HNF1A, LHX3, MAP3K7, NR4A3, PPARA, RXRA, SIX1, TFAM

Complexes and other annotated entities (2):
- SAGA complex, KAT2A variant: enables, NAS PMID:11564863
- SAGA complex, KAT2B variant: enables, NAS PMID:11564863
